# L-methionine metabolic process

Organism: Danio rerio
Source: Gene Ontology annotations
Aspect: biological process
Evidence codes: IEA electronic annotation

The chemical reactions and pathways involving L-methionine (2-amino-4-(methylthio)butanoic acid), a sulfur-containing, essential amino acid found in peptide linkage in proteins.

Genes annotated directly (1):
- mthfr (methylenetetrahydrofolate reductase (NAD(P)H)): involved in, IEA

Further genes annotated to more specific terms (7):
enoph1, apip, mri1, ahcy, adi1, mtrr, mtap

Identifier: GO:0006555
Synonyms: methionine metabolism
Parent terms: is a sulfur amino acid metabolic process; is a proteinogenic amino acid metabolic process
Child terms with annotated genes: L-methionine cycle (6); L-methionine biosynthetic process (2)
